GO term: TEAD-YAP complex
Species: Homo sapiens
Database: Gene Ontology annotations
Description: A transcription factor complex that is composed of the one DNA binding protein of the TEAD family and the transcriptional coactivator YAP.
Identifier: GO:0140552
Parent terms: is a RNA polymerase II transcription regulator complex
Aspect: cellular component
Evidence codes: IDA direct assay; IEA electronic annotation; IPI physical interaction

Genes annotated directly (3):
- TEAD1 (TEA domain transcription factor 1): part of, IDA PMID:20123905; IPI PMID:25384421
- TEAD2 (TEA domain transcription factor 2): part of, IDA PMID:20368466
- YAP1 (Yes1 associated transcriptional regulator): part of, IDA PMID:20123905; IDA PMID:20368466; IPI PMID:25384421; IEA
